Organism: Homo sapiens
Source: Harmonizome dataset GWASdb SNP-Phenotype Associations
Set type: phenotype
Association: gene-phenotype associations by manual GWAS curation
Measurement: genetic association by data aggregation from genome-wide association and other genetic association studies

Genes (1638):
SLC2A9, WDR1, AGXT2, ABCG2, SLC17A1, CLNK, PKD2, CARMIL1, SLC17A3, ZNF518B, HLA-DRA, SLC17A4, CFAP251, GCKR, SLC22A11, SLC22A12, SLC17A2, SLC16A9, SCGN, INHBC, NRXN2, PDZK1, GTF3C2, R3HDM2, TRIM38,
IFT172, SLC6A20, TRIM46, RREB1, H1-2, MAP4K2, HNF4G, HLF, H2AC4, A1CF, HFE, H3C2, CDC123, MEPE, EIF2B4, ZNF513, FNDC4, PPM1G, SFMBT1, SPP1, SNX17, NRBP1, PSMD9, SLC7A9, H4C3,
IGF1R, H2BC1, HPD, IL23R, BCL7A, H1-6, CEP89, OVOL1, DNAJC21, NAT2, UBE2Q2, ZNF512, SPATA31H1, BAZ1B, SLC4A1AP, HLA-DRB1, ATXN2, GPN1, CUBN, H4C2, TBL2, MLXIPL, SF1, KAT5, TDRD12,
NUDT19, CD160, SH2B3, H2AC1, SETD1B, NRG4, TTC23L, PYGM, STAT4, TSBP1, MPV17, BCL7B, TRIM54, BABAM2, SACM1L, MUC1, CD99L2, PRKAG2, LARS2, PRKCA, CSMD1, DSCAM, SHMT2, BCAS3, RAI14,
MAGI2-AS3, FRMD4A, ZNF98, ORC4, RNF115, HLA-DQA1, SLC12A5, POLR3C, SLC36A2, ACVR2A, NXPH4, CDH13, GBA1LP, MBD5, AP5B1, SLC5A6, FLRT1, CDC42BPB, NUDT17, RNF2, TMEM196, ADGRV1, EGFLAM, COL26A1, MIR99AHG,
TOX, LHCGR, SNX2, AXIN1, GRIN2A, GRIA3, TACC2, SLC13A3, HNF1A, SLC8A1, GDNF, PTPRT, ATG16L1, CACNB4, SCP2D1-AS1, INSR, CAMK4, LOC400655, NOTCH4, DMGDH, AKAP13, PHF20L1, SOX5, CDH11, FLI1,
GRID2, LRRC69, SLC26A5, GFER, CACNG3, EPB41L2, GPC6, SEL1L3, HS6ST3, VGLL4, SUGCT, CLASRP, FARS2, SARDH, GLDC, MLIP, TMEM108, CAPN13, BHMT, NXPH1, QRICH2, SVIL, ANK2, BRIX1, ACSM1,
RIN3, SLC4A8, FOXN3, ELAPOR2, SGIP1, OTUD6B, CNTN6, CAMKMT, RAB3IP, ARHGAP12, BCL11A, OLFM3, ITPR3, ZFAS1, CERS3, ABCA13, SPIRE2, EPCIP-AS1, DAOA-AS1, KAZN, SNX24, PTPN14, FER1L6, KCNIP4, MROH7,
CES5AP1, PCDH9, ZNF385B, CADPS, NIPAL4, SCARB1, AARS1, LRRK1, ARMH4, NELL1, PRKG1, SFXN1, BHMT2, PASK, BASP1-AS1, PEPD, BMP3, CACNB2, MYOF, SH3GL3, RASSF8, RAB1A, NACA, KIRREL3, SRGAP3,
XYLT1, ARID5B, SPARCL1, SLC38A12, LRMDA, OR9Q1, PEX3, MKI67, FMN1, ADTRP, AMPH, SI, PTK2B, CCHCR1, IL1R1, BBS9, SNX30, PTPRS, PDE4D, MUC22, BCL2L15, FGF12, PBX1, NFIX, DENND1A,
FANCA, TARP, SYNE1, ADAMTSL1, MEGF11, PRUNE2, SOX13, PLXDC2, ADAM32, DPP10, CD8B, TNIK, HS6ST2, ZMIZ1, NSUN2, SLC4A10, FRK, AFG2A, SALL2, IL12B, NTRK3, NFIA, TNXB, UBE2G1, FBXL17,
CEP112, DMD, DNAH7, CTBP2, ASCC3, ACACA, C1orf94, WDR70, DTHD1, SYNPR, LRRTM4, UBLCP1, SPATS2, AGO2, MVD, AUTS2, CTNND2, CCSER1, CMIP, CRHR1, REV3L, HIP1, ANKS6, TRMT9B, LDB2,
LOC728755, GNG4, PIWIL4, NTM, LINC01194, CDYL2, RYR3, CRISPLD2, PRLR, FRMD3, FAM170A, FMN2, PPHLN1, PRIM1, STX3, RIPOR2, LIPC, THEM5, CAPN3, KCNN2, ZSCAN31, DOCK2, THSD4, PTGES3, GMDS,
RFPL2, CCDC172, WWOX, GALNT5, SEZ6L, COBLL1, SP140L, CDC42EP4, CHSY1, KLF7, GPATCH2L, FOXO1, SLC19A2, SLC22A7, YLPM1, CRMP1, TANC1, PTPRG, SLC9A9, DCC, RELN, MTUS2, CERK, EDF1, SMIM23,
GABRB1, PGM5P2, NOS1AP, ZNF75A, ATXN1, RIMBP2, DOP1B, SEC23IP, NTRK2, LAMA1, KDM4B, BLTP1, RHBDD1, VWF, SPIRE1, FRMPD2, SGCG, KSR2, STK17B, IL36B, SCN10A, RAB31, RIC1, DCLK1, GANC,
LDLRAD4, INTS7, CDK14, B3GLCT, PPARD, DIPK2B, DSCAML1, TTC7B, RAB3C, NDC80, TSHR, ABLIM2, C8orf34, RNF125, SNED1, NEDD9, SV2B, DLG2, SLC44A5, GBF1, ERN1, NHSL1, OPCML, RBM47, TRAPPC3L,
SUCLG2, NKAIN2, AGAP1, ZNF331, PRDM5, TSHZ2, ENTREP2, THRSP, ARSD, TNFSF12, GRIA1, TNC, ARHGAP31, RAI2, WIPI2, WSCD1, PRKN, ST3GAL1, DOK6, LINGO2, SLC14A2, CNBD1, AJAP1, SDC2, BICC1,
OSBP, SP140, PRKCH, HCFC2, FANCM, PATL1, PREX2, ARHGAP25, SLC3A1, RNF43, ATP8A2, PKNOX2, HAPLN3, TBC1D9, SERPINA1, CWC27, VSTM4, RBFOX1, TMEM132D, AGBL4, RASGRF2, SMCO2, UTRN, DTNA, CCDC144NL,
DTL, SPAG16, VPS45, PLEKHA6, TSPAN7, SHISA9, CEACAM16, RELCH, SLC10A2, KHDRBS2, OLFM1, MEF2A, COLEC12, YTHDC2, CPNE4, OXR1, SLC7A11, ACKR1, GCNT2, MACROD2, PCSK6, XRCC5, SEL1L2, DOCK1, LINC01630,
EVC2, SMG9, ADH4, BFSP1, MSI2, TRPC4, EYS, ADGRG2, USP2, ARID1B, ABAT, ASTN2, ZYG11B, KCNH5, SLIT2, MTAP, KCNIP1, CSMD3, CNTNAP2, SLC5A4, HLCS, SHROOM3, ADSS2, SLC6A17, GRIK2,
PER2, NDUFC2-KCTD14, SLC30A5, TMEM120B, PLPPR1, ZBTB10, THSD7A, CNTN1, KRT83, ANKFN1, CAMTA1, RIMS2, PRIMA1, ADAMTS18, ANKH, UBASH3B, NRAP, NF2, LOC440704, SNX29, ARHGAP8, MNAT1, PPM1H, CNTN3, KIFAP3,
B3GAT2, THRB, SNCAIP, GRB10, SULF2, HS3ST4, WDFY4, TSPEAR, LINC00536, DOK5, MAP3K14, CWH43, NPAS3, NRG3, CAMK1D, GPR158, WSCD2, SLC25A12, ABR, ZBTB7C, ATP10A, NAA25, GPBP1, CUX2, FLVCR1,
EDIL3, TXNDC11, CACNA1E, FIG4, DYM, ANO1, DAOA, MDGA2, DNAH17, ACOX3, TRAF2, SPON1, AIG1, PPIL3, WDR93, HSPA4L, TG, MAPT, CTNNA2, TTBK1, VPS39, LIMD1, ERC2, SCN5A, SPSB1,
OR51E2, TPTE2P1, GALNTL6, SCN9A, PTPN21, LOC644838, RAD1, USH2A, MRGPRX2, RYR2, NRXN1, LOC100506393, ADAMTS9, PTPRD, TLE1, RASA2, SERPINA6, PIP4P2, MON2, BMPR2, F5, STAT3, KLHL5, HBG2, MIRLET7BHG,
ZNF532, LOC100506207, CR2, ZFAT, VPS8, CSMD2, TIAM2, RNF17, ERBB4, LINC00540, GPR37, MYO5B, ADAM23, POC1B, ABCB5, MAPKAPK5, RASGRP3, BUD13, RAP1A, LOC100287944, TRIO, ATAD2B, MOV10L1, CNTN4, CCDC102B,
UNC5C, FAM135B, POF1B, UBE2D1, CHRM5, CACUL1, LYRM4, NAMPT, HAL, ADD2, GPC5, B4GALNT3, CDC14A, TENM2, PACS1, HTR5A, AOPEP, DLEC1, NLGN1, MTUS1, SORCS2, SKI, SYNE2, LRRC4B, UNC79,
HMBOX1, MTHFS, ADAMTS20, ZNF177, SPATA17, NFATC2, LOC400499, GADL1, TIAM1, LOC100507195, VAT1L, ROS1, ALDH1B1, KLHL1, TNR, HDAC4, ACAD11, HUNK, DNAH11, PFDN4, ANKRD16, MUSK, COL4A2, PALLD, TRPC7,
TTC21A, ITGB5, LRIG1, TGM2, TGM5, PSMF1, SAXO6, SLC46A2, LINC00305, PPP2R5C, PLEKHA5, BCO2, CAPSL, LRRC4C, OR3A3, KCNH1, BFSP2, MCC, TNRC6B, PDZRN4, PRKD3, RBFA, MPZL1, LINC00473, MBTPS1,
PDZD2, IRAK3, RPTOR, MAPRE1, MYO18B, BDKRB2, SLN, AFF2, CD44, ZNF638, RRBP1, LOC100506457, ADAM12, SIAH3, PARD3, NEGR1, PCP4, CPM, CREB5, CHD1, NALCN, MAGI2, RGS7, GFRAL, LRP1,
KCNK9, ACOXL, MCTP2, SETD7, TRPC6, PRELP, PDE9A, IDO2, SATB2, ITGB2, FOXO3, LMCD1, JAM2, SLC39A12, SIGLEC1, CYYR1, PPM1L, AAA1, PCSK2, KCTD16, FAT3, PTH2R, GNG2, MIR31HG, FHIT,
CLRN1-AS1, SS18L1, CAP2, RCSD1, PTPRR, ZDHHC14, SLC12A1, DCDC2, SLX4IP, ARFGEF3, AGPAT4, PADI1, PTPRK, DAP, SP110, AK5, SLA, USP15, CFAP299, CHL1, ALK, DNAJC6, HAP1, CCDC40, P2RX6,
INPP4B, KCNJ15, WDR53, RXRG, PTCD3, TLK1, ZNF189, KCNB2, FAM234A, SLC9A7, LOC100506860, FSD1L, VAV2, COL28A1, ACAD10, DNAH9, DZIP1, CBL, CRIM1, ARSJ, NFAM1, ABCC4, CPED1, PROX1-AS1, C1QTNF2,
UNC5B, PCSK5, CLMP, ZNF415, RTN1, TMEM135, SCFD2, TMEM132B, ME3, ABCA10, KIF15, ADAMTS2, DDX60L, IGSF21, ITGA11, ZNF841, SORCS3, NAALADL2, SHISA6, WDR27, CDKAL1, PRKX, ANK1, OXTR, TTC39C,
PRKCQ, TBC1D2, TRPC5, CADM1, PARVA, PCNX2, NAV3, TRPM4, LGALSL, USP13, PKP2, TVP23C-CDRT4, FAM171A1, TMEM117, PKIB, BANK1, FSTL4, HECW2, MTCL1, MCOLN3, FGD4, SCHIP1, SLC35F1, DMRT1, TRIM55,
HSD17B6, TLL2, CTNNA3, RNF220, NCKAP5, LPP, KCNU1, INTS9, SLC39A10, TNS3, NINJ1, VEPH1, PRICKLE1, SH3TC1, NOC3L, CACHD1, RAB40C, HECW1, LOC440600, NRG1, TANGO6, CEP68, MSH3, MAGI1, LPCAT3,
SORBS2, MYLK4, TF, TBC1D12, CDH8, AP3S2, NOL4, LOC643339, TRPS1, LOC100422737, RABEP1, SEMA6D, SV2C, PARL, OSTF1, PLXNA4, BICD1, PART1, ETV6, RFTN1, LOC400958, PXDNL, HIVEP3, CHST12, NSL1,
APCDD1L, NAA15, BEND3, CHST7, EPHA6, KCNMA1, ST8SIA1, FRAS1, SLC48A1, PPP1R14C, CAMK2A, YAF2, GALNT10, ST8SIA6, TMEM132C, LACTB2, UNC80, NRP2, EBF1, GRIP1, TPH2, GRIN2B, SLC2A13, OSBPL3, PITPNM3,
NAA60, SYT9, ARHGAP20, SIPA1L3, EXOC6B, TAFA5, SDK2, MVK, PLCB4, SCML4, NEURL1B, KLHL23, WWC1, SEPTIN14, PDE1C, LAMA5, MAGI3, HACE1, PTPN22, FILIP1, KCNJ1, GFRA1, PCLO, DLGAP2, SERPINB6,
ANKRD6, RABGAP1, NMNAT3, WT1, PTH1R, NR5A2, STIM2, CDH12, JAKMIP2, UBE3B, LOC388882, CBY2, PI15, PRELID3B, TMPRSS2, MAPK8, GNA14, KRT8, KCNH7, PTPN5, STEAP2, SLC39A11, WASF3, ZNF462, ZNF852,
ANKS1B, ALMS1, RSBN1, HSH2D, UXS1, ANO4, ATRN, TRAF3IP2, ROR1, NAV2, DNAH6, ZNF407, FOCAD, RGL1, CALN1, ARHGEF7, ESRRG, ANGPT4, MOB3B, STPG4, L3MBTL4, ABLIM1, AHI1, HERC1, HERC6,
RIC8B, DLG5, EXOC6, ITIH5, STX8, ATE1, ECT2L, SETDB2, CCDC88C, PKHD1, NGEF, KIF6, ZNF8, SMYD3, SLC24A4, GALNT2, FTO, ABCC5, PNPLA1, GRAMD1A, SPATS1, SYT1, DOCK11, ABCC1, ABCA4,
DTNB, TGFBR3, AHRR, TAFA2, GRM7, FMNL2, COL6A6, PHF10, AFAP1L2, MECOM, APLF, CDH4, OSTM1-AS1, PREPL, DHX37, COBL, SEMA3A, DSTN, CCDC170, LAMB4, CDH23, PIR, KIAA1217, CYP19A1, CPAP,
ANKRD44, CENPP, LIN28B, CES5A, ATP5F1C, SETBP1, PDZRN3, CDHR1, FATE1, PLCG2, TAFA1, COL25A1, PRKAA2, ARSB, FBXO8, LASP1, ADPRH, GRID1, WNT6, ZNF496, INSC, SLAMF6, SLC12A8, ELOVL6, SCUBE1,
ARHGAP26, KANK1, BMP2K, CD84, SGCZ, CNTNAP5, MED13L, PPP2R2C, APBB2, SLFN5, BRAP, TNS1, LRP1B, RUNX1, HS6ST1, CHMP1A, MYO3B, AK3, TOGARAM2, LNP1, ARHGAP17, DTD1, ITGA9, EEPD1, PDGFC,
LOC100288974, WFDC8, ADAMTS19, LOC388942, ZNF155, C1orf21, ADAMTSL3, OPRD1, DPY19L1P1, BTN3A1, NDRG1, PRKCE, KDM4C, LOC100128714, RPSAP52, LOC100294145, PLCE1, LOC284395, BARX2, MALRD1, NRP1, TRAPPC9, FAAH2, ECM2, PSD3,
LOC285692, OTX2-AS1, TBXAS1, COTL1, ABCA1, HECTD4, RNF144A, CDKL1, KCNT2, DELEC1, MCTP1, NLRP5, PPP4R4, NR3C2, GUCY1A2, PHGR1, IL18, HTR4, PIF1, CDK12, NMNAT1, OGN, COL23A1, SYN3, SPTLC1,
ARHGEF28, MAP2K4, PGAP3, NME7, MIR100HG, CHCHD3, KCNN4, RIMS1, TET1, CDK15, AP2S1, DACH1, LOC100132735, SLC1A4, CRACD, COL6A5, RPS6KA2, LRCH1, TRPA1, TASL, ENOX1, CABP5, SDR16C6P, ROBO2, EIF2AK3,
RPS3, SLC1A2, SYT6, DAGLA, EPHB1, SNTG2, MTHFD1L, MN1, LGMN, HS3ST1, CORO2B, TRPC2, CCN4, KHDRBS3, KCTD14, LHFPL2, HDAC9, RPA1, MB21D2, LRPPRC, PAX8, C1orf198, AGL, SLC22A25, RGMA,
SUPT4H1, UBE3C, PIP4K2A, XPR1, POU5F1, MAGEB1, PTPN11, PLCL2, VIPR2, LVRN, NOL8, MYO3A, FRMD6, TRPC3, TRIM62, RASGRP2, RAB27B, CNKSR3, VPS9D1, PAFAH1B1, FGF14, SH3GL2, MBD1, CSGALNACT1, KCTD10,
RGS13, SKAP2, NR2E1, COL22A1, APOL2, AGBL1, GABRG3, ZNF395, MROH2A, EYA4, SRPRB, WWTR1, RBM4, MRE11, BSND, DYRK1A, LHFPL6, ATP6V1H, CDA, IRF6, GREB1, SLC9A8, DERA, CRACR2A, ASIC2,
THBS4, IL38, PTCHD1-AS, KCNQ3, OPRM1, ITGAE, ART1, SHANK2, MTM1, ADGRL4, RAPGEF1, AGMO, AOAH, NRCAM, LRRK2, VHL, AVL9, LOC643542, APP, PLSCR1, TMCC3, FOXP1, MORC1, TBPL2, TM9SF4,
FAM120B, ALDH2, SYNRG, ALKAL1, NTNG2, KCNK10, NLRP3, WDR20, DIRC3, STAG1, TRAF1, DEAF1, UBASH3A, IL18R1, CLLU1, SNTG1, IKZF2, PLEKHM3, ANKRD11, KCNE1, MROH2B, ARSL, SEC13, MYOM2, ZNF711,
MANSC4, CLSTN2, ELSPBP1, IQCH, NIBAN1, UNC13C, GABBR2, KIAA1671, SPOCK3, COL4A1, TIPARP, RNF150, ARHGDIB, SHC3, MICAL3, CPNE5, GPR160, IL1RAPL1, WDR37, VIT, HMCN2, GAS7, SSBP3, IRAG1-AS1, ITPR1,
STON1-GTF2A1L, METAP1, TSPAN9, GC, UBE4B, ST6GALNAC3, SND1, B3GAT1, DENND2B, GPATCH2, SORBS1, ADAM19, TAPT1, ANTXR2, FBXL20, IMMP2L, SEC14L1, SPATA45, PEBP4, ABL1, MXI1, BMAL1, PLXNC1, RBFOX3, ZNF365,
PLA2G4C, PLA2G4E, COL11A2, DNAI4, CYP4F29P, AK9, TPK1, AP1S3, GXYLT2, COL5A3, COL5A1, GALNT18, CLPTM1L, CASR, ADAM22, FAF1, KCNK13, TCF19, TFCP2, MSRB3, DGKB, EXOC4, RPGR, INSIG1, MAD1L1,
TTLL8, ACP7, HP1BP3, KTN1, RAET1K, MARCHF1, CNTNAP4, ADGRG4, PPFIA1, ELMO1, PPP1R9A, ARHGEF3, SPOCK1, RBM18, ADCYAP1R1, NR1H3, ABCC9, RIT2, PIGU, AKAP6, ANGPT1, CSDE1, FYB2, PRR19, PTPRN2,
RECQL5, PTS, SAMD12, RBMS3, FAM107B, XXYLT1, AMOT, THBS2, ANO2, TNFRSF11B, GAB1, RERG, PHACTR3, GSDMB, GGA1, LOC100288798, ADCY8, RAB27A, LSAMP, PPA2, IPMK, HOXA3, VAV3, CRADD, SOFU1,
CHSY3, MUC16, DAB1, FAM163A, GUCY2GP, LOC100287015, TIPRL, ZP3, ZNF674, RAP1GAP2, APOL3, CASC15, EYA1, FAM161A, CCDC191, SDK1, SYNDIG1, BMP1, GLIS3, HAS2, DCTD, DOCK4, PDE7B, RAP2A, OSBPL6,
TNK1, UMPS, COLEC10, RBM11, RAD23B, SRL, DNAJC5, C4orf17, TNFRSF1B, ZNF577, ADGRG1, RPH3AL, PLCB1, STARD3, FOXK2, CNTN5, RAB30, RSU1, GPR39, GRAMD4, GPX2, FAM13C, KRABD4, MXD3, ITGA1,
LOC63930, SOS1, SDCCAG8, DOCK8, DCP2, MAOB, DIPK1C, PHLPP1, ADARB1, ANP32B, GPRIN2, NREP, POU1F1, LINC00507, RFX8, APBA2, ATXN10, SHLD1, TRPM6, REEP1, FRMPD4, PPP1R3B, ANPEP, HMGA2, CTIF,
ZNF484, EIF2S3, THEMIS, NCEH1, MYO1D, ZFYVE28, PHYKPL, NCKAP1L, LOC100128993, SLC15A1, TCF7L1, PLEKHG1, MEP1A, PCDHA9, TLE3, FIGN, SLC25A18, TMCO1, PLEKHA4, MTMR9LP, LOC441601, PCCB, PICALM, CEP83, SEMA4D,
CADM2, FAM13A, RALBP1, MIPEPP3, PACRG, INPP4A, ANKS1A, SLC35F3, FLJ46010, MAGEL2, RAPGEF2, DAPL1, CPXM2, DOCK5, ADARB2, ENTPD3, GABRR2, CD59, RARB, ARHGAP42, ADGRA3, ZNRF3, KIAA1549L, PHKB, RFX4,
ARHGAP23, CCDC3, C3orf70, WDR72, SLC8A3, RHOJ, NR4A1, LOC100507053, TENM4, LY86-AS1, CLCN4, MYSM1, URB2, LATS2, GLRA3, SH3RF2, SENP1, LOC100505920, FBXO7, EML6, RPL13A, DPYD, KCNJ6, RPL32P3, MARCHF4,
CDH5, RNF212, HRH1, EIF2AK4, P2RY2, PTPRE, PTPRJ, ERI3, SH3PXD2A, OLA1, COL6A3, SGK1, STXBP6, MSRB2, MTSS1, PTCHD1, DENND3, KCNQ5, EIF4E, NFIB, EPS15L1, ST7, SAMD4A, LHPP, EFCAB12,
ZFHX3, MOK, OTOP1, ZNF277, MAML2, BMPER, NIT1, ZNF627, NMT2, DNAJC13, CACNA2D1, LHFPL3, STK10, HS3ST3A1, CHN2, KRT16, B4GALT3, DISC1, LRRFIP1, SIL1, WT1-AS, NUF2, TMX4, GALNT14, KIRREL1,
CASK, SPINT2, SGCB, EXOC7, ZNF263, FBXL13, ZFAND3, TBC1D22A, PDE3B, SEMA5A, ESRRB, TRAFD1, FOXR1

Gene set: abnormality of the urinary system
An abnormality of the urinary system. (Human Phenotype Ontology, HP_0000079)
Link: http://jjwanglab.org/gwasdb/gwasdb2/gwasdb2/go_trait/HP:0000079
